Relations of Homo sapiens MYLIP in curated interaction databases, through Pathway Commons

MYLIP interacts with ADAMTSL4 (IntAct/BioGRID) [PMID 32296183]; APBB2 (IntAct) [PMID 32814053]; AR (BioGRID) [PMID 29707137]; ARID5A (IntAct/BioGRID) [PMID 32296183]; ARPC1B (HPRD) [PMID 10593918]; ATXN3 (IntAct) [PMID 32814053]; BMP2K (IntAct) [PMID 35452674]; CNPY2 (IntAct/BioGRID/HPRD) [PMID 12826659, 29707137]; CRK (IntAct/BioGRID) [PMID 25814554]; CTR9 (IntAct/BioGRID) [PMID 28514442, 33961781]; DAPP1 (IntAct/BioGRID) [PMID 25814554]; DDIT4L (IntAct/BioGRID) [PMID 32296183]; DMWD (IntAct) [PMID 32814053]; EFHC2 (IntAct/BioGRID) [PMID 32296183]; EXOSC5 (IntAct/BioGRID) [PMID 32296183]; FAM217B (IntAct/BioGRID) [PMID 32296183]; GMCL1 (IntAct/BioGRID) [PMID 32296183]; HOOK2 (IntAct/BioGRID) [PMID 32296183]; HTRA2 (IntAct) [PMID 32814053]; ICAM5 (IntAct) [PMID 32814053]; INO80B (IntAct/BioGRID) [PMID 32296183]; KANK4 (IntAct/BioGRID) [PMID 32296183]; KDM1A (IntAct/BioGRID) [PMID 23455924]; KLF11 (IntAct) [PMID 32814053]; LDLR (BioGRID) [PMID 21685362, 21734303, 22109552, 23382078, 26666640, 32727844].
MYLIP interacts with LNX2 (IntAct/BioGRID) [PMID 21516116, 29892012, 31515488]; LRP8 (BioGRID) [PMID 22109552]; MIPOL1 (IntAct/BioGRID) [PMID 25416956]; MTAP (HPRD) [PMID 12826659]; MYCBP2 (IntAct/BioGRID) [PMID 28514442, 33961781]; MYL12B (BioGRID) [PMID 10593918]; NHLRC4 (IntAct/BioGRID) [PMID 32296183]; NOXA1 (IntAct/BioGRID) [PMID 32296183]; NR1D2 (IntAct/BioGRID) [PMID 32296183]; PAF1 (IntAct/BioGRID) [PMID 28514442, 33961781]; PAX9 (IntAct/BioGRID) [PMID 32296183]; RASSF5 (IntAct/BioGRID) [PMID 25416956, 31515488]; SCNM1 (IntAct/BioGRID) [PMID 32296183]; SDCBP (IntAct/BioGRID) [PMID 32296183]; SPRED1 (IntAct) [PMID 32814053]; SRPK2 (BioGRID) [PMID 26167880]; TCEANC (IntAct/BioGRID) [PMID 32296183]; TNIP2 (BioGRID) [PMID 27609421]; TSC1 (IntAct/BioGRID) [PMID 32296183, 32814053]; TSC22D4 (IntAct/BioGRID) [PMID 25416956]; UBA6 (IntAct/BioGRID) [PMID 28514442]; UBE2D1 (BioGRID) [PMID 21685362, 21734303, 29707137]; UBE2D2 (BioGRID) [PMID 21685362, 30079210]; UBE2D3 (BioGRID) [PMID 21685362, 32727844]; UBE2D4 (BioGRID) [PMID 21685362].
MYLIP interacts with UBE2N (BioGRID) [PMID 21734303]; USP2 (BioGRID) [PMID 26666640]; VLDLR (BioGRID) [PMID 21734303, 22109552]; WDFY1 (IntAct/BioGRID) [PMID 28514442, 33961781]; ZBTB16 (IntAct/BioGRID) [PMID 32296183]; ZBTB18 (IntAct/BioGRID) [PMID 32296183]; ZBTB42 (IntAct/BioGRID) [PMID 32296183]; ZNF417 (IntAct/BioGRID) [PMID 32296183]; ZNF438 (IntAct/BioGRID) [PMID 32296183].